regulation of kidney development
Rattus norvegicus, Gene Ontology annotations

Any process that modulates the rate, frequency or extent of kidney development. Kidney development is the process whose specific outcome is the progression of the kidney over time, from its formation to the mature structure. The kidney is an organ that filters the blood and excretes the end products of body metabolism in the form of urine.

Identifier: GO:0090183
Parent terms: is a regulation of developmental process
Regulates: regulates kidney development
Child terms with annotated genes: regulation of mesonephros development (4); regulation of metanephros development (5); positive regulation of kidney development (11); negative regulation of kidney development (3); regulation of branching involved in ureteric bud morphogenesis (24); regulation of glomerulus development (6)
Aspect: biological process
Evidence codes: IEP expression pattern

Genes annotated directly (3):
- Ezh2 (enhancer of zeste 2 polycomb repressive complex 2 subunit): involved in, IEP PMID:18467665
- Bmi1 (BMI1 proto-oncogene, polycomb ring finger): involved in, IEP PMID:18467665
- Cited1 (Cbp/p300 interacting transactivator with ED-rich tail 1): involved in, IEP PMID:18467665

Further genes annotated to more specific terms (34):
Adipoq Agt Agtr1a Agtr1b Agtr2 Bmp4 Ednra Foxd1 Gata3 Gdnf Grem1 Hoxb7 Lgr4 Lhx1 Maged1 Myc Nog Osr1 Pax2 Ppp3ca Ret Sall1 Six1 Six2 Six4
Smo Sox8 Sox9 Tacstd2 Tgfb1 Vegfa Wnt2b Wnt4 Wt1
